Multipotent progenitor cell, Undefined
Mus musculus, CellMarker 2.0

Tissue: Undefined
Condition: normal

Marker genes (5):
- Cd34 (CD34 antigen): company (PMID )
- Cd48 (CD48 antigen): company (PMID )
- Flt3 (FMS-like tyrosine kinase 3): reported as CD135; company (PMID )
- Kit (Kit proto-oncogene receptor tyrosine kinase): reported as CD117; company (PMID )
- Ly6a (lymphocyte antigen 6 family member A): reported as Sca-1; company (PMID )
